# JAK1 (Janus kinase 1)

Organism: Homo sapiens
Source: PTMsigDB
Category: kinase substrate sites from in vitro kinase-to-phosphosite screens

Substrates and sites (4):
- H0Y6A0: Y196
- CTTN (cortactin): Y141
- IRS2 (insulin receptor substrate 2): Y742
- KIT (KIT proto-oncogene, receptor tyrosine kinase): Y932; Y564
